alpha 1-antitrypsin deficiency
Homo sapiens, Harmonizome dataset DISEASES Text-mining Gene-Disease Association Evidence Scores

A plasma protein metabolism disease that has_material_basis_in defective production of the protease inhibitor alpha 1-antitrypsin (A1AT), leading to decreased A1AT activity in the blood and lungs, and deposition of excessive abnormal A1AT protein in liver cells. (Human Disease Ontology, DOID_13372)

Set type: disease
Association: gene-disease associations from automated text-mining of biomedical literature
Measurement: association by text-mining

Genes (91):
SERPINA1, CDIPT, ELANE, ADRA1D, SERPINB1, TMBIM4, ST6GAL2, PIGZ, SLPI, SERPINA13P, PRTN3, UGGT1, SYVN1, SGTA, UBE2G1, EPHX1, PIM3, HYKK, SERPINC1, UBE2G2, ST6GAL1, GGT1, GC, HFE, TTR,
CBR3, ATF6, SLC38A4, EEF1A1P6, ORM2, AFP, SERPINA10, CXCL8, SERPINE2, EEF1A1, ENTPD2, IREB2, GGT2P, MLX, CANX, CD79A, DNAJC5, KRT18, SELENOS, BPI, SERPINA3, ALB, SFTPB, SLC25A18, DYNLL1,
MPO, PIM2, WRAP73, ELN, MMP26, CTSG, MANBA, ACADS, ADAM17, SERPINA5, HAMP, BLOC1S6, ITIH4, TFEB, XBP1, JAG1, AMFR, THEM4, SERPINA2, GOT1, ATP7B, CHRNA3, GSTP1, GSTA1, CRP,
AZU1, REXO1L1P, GOT2, PSMA7, GET4, GBE1, ALPG, ALPP, ALPL, GSTM3, ATP7A, FAH, ATM, LBP, CTSS, TNFRSF21
